# LS1034

Organism: Homo sapiens
Source: Harmonizome dataset Klijn et al., Nat. Biotechnol., 2015 Cell Line Gene Expression Profiles
Set type: cell line
Association: gene-cell line associations by differential expression of gene across cell lines
Measurement: gene expression by RNA-seq

disease: colorectal carcinoma (Cell Line Ontology, CLO_0007396)

High expression (969):
NAA30, L3MBTL3, ACTL10, BORCS5, FUT4, AK1, MLEC, YWHAH-AS1, GPSM2, SPIN2B, PHB2, PLEKHG6, YARS2, PRSS36, FBXL14, SLC12A2, CD9, MIR1227, KHK, PRDX5, LOC100129361, PLEKHJ1, TPSG1, RAB20, USP5,
NOP2, CGREF1, MLLT3, LPAR5, PCCA, GUCY2C, NDUFA9, ENGASE, CCNI2, ACY1, FAHD1, PREB, SORD, ABHD14A-ACY1, MAPKAPK5, DCP1B, CDKN1B, STRAP, HMOX2, AP3S2, PEPD, ASPRV1, STT3B, DHRS4L2, MRPL51,
TMEM185B, ITPR2, PLB1, EFL1, EMG1, NCAPD2, DUSP16, STK38L, EPHB3, CHDH, ARPIN-AP3S2, ADIPOR2, ALG10, GGACT, BMP4, LOC100506860, SORBS1, GTF3A, RAD50, TMC2, ITFG2, PKP2, APEH, HSD17B4, NOX1,
CAB39L, TPRN, CC2D1A, FERMT1, DPP3, MAPK3, UTP14A, RPP25, AIFM3, PEX5, NODAL, EPB41L2, KLC4, HSPA8, MSRB1, EEF2KMT, PDF, MYH7B, FAR2, FAM174C, CD46, SNRPB, LINC00526, SRPK1, SPIN2A,
NKPD1, SMIM3, AHCY, CLCC1, NFE2L3, ETFA, DUSP18, CDC34, COPS7A, HDDC3, ATP1A1, PCBD2, WASHC3, ALG1, NCLN, ACAA2, ADGRE5, TFAP4, PALD1, ADCK1, RPUSD1, TMT1B, PRH1-PRR4, NCOA5, LOC100506606,
CFAP157, ARMC5, AVEN, SATB2, NOXO1, RCCD1, SERPINI1, RPUSD2, LDHB, CCDC61, MRPS35, CTNNB1, INTS14, DENND4C, SLC52A2, LGALS3, TAPBPL, NKD1, NEURL2, CTBP2, HKDC1, EPB41L4B, MIR2110, MCRIP2, TRAF5,
WFS1, WBP11, SLC1A5, CMTM4, C2CD5, SPATA25, CMTM6, FUT2, PIWIL4, TCF7, TBL3, SLC39A5, COQ7, TMEM238, MIR4469, MISP, PCMTD2, TNFRSF1B, APOLD1, CDCA3, LPCAT3, TEAD4, LGALS4, MYO15B, GALK2,
INTS13, INTS5, CALML4, LINC01560, RPAP1, CASP6, HPDL, CCDC51, HTATIP2, PTPRK, TUBGCP4, ZNF511, ANO9, PTPN3, DHRS4-AS1, COX18, PRELID1, CIDEC, E2F4, GSDMA, H2AJ, MST1R, ANTKMT, FAM169A, TLDC2,
SNX5, DMAC1, ZNF205-AS1, FOCAD, HOXB7, CYB5B, AP5M1, STX3, GPAT2, RNF43, SERPINF2, ADIRF-AS1, NTHL1, ACOT11, PSMF1, KLHL31, GDPD3, M6PR, TIMM13, C2, TOLLIP-DT, GLYCTK, C19orf48P, PCNA-AS1, UXT-AS1,
NDUFAF5, AXIN1, CDKL1, HOXB9, MLF2, IFT88, LINC01003, RORA, NSMCE1, EARS2, ATP5ME, LOC654342, SLC67A1, WBP11P1, CTDSPL, LARGE2, HOXA-AS3, LOC399900, IQCH-AS1, DLL4, AMN, HNF1A, B4GALNT3, ACAA1, REX1BD,
MIER1, UQCC5, CIAO2A, PTBP1, MAGOHB, ADIRF, VIL1, ZC3H18, COMTD1, PDZD8, GLB1L2, GPX2, ARMC6, CHST5, ACOX2, DNAJC15, SAPCD2, DHRS4, DDX11-AS1, GPR35, SIRT6, FAT1, PTMS, KIZ, DCTPP1,
DHRS4L1, PDE2A, FAM151A, SEC23B, SHROOM1, ABLIM2, DDRGK1, PRDM12, AIFM2, TACR2, STK35, PPP1R26-AS1, CRYL1, SLC67A2, VDAC1, AGMAT, DGKQ, HCP5, PDSS1, HSD11B2, MAN1B1-DT, TMEM143, LRP6, USP7, TSEN2,
PET117, C15orf62, KCNJ5-AS1, KRTCAP3, IMP3, SCARNA10, ALDH2, CAPN15, KIF9, UXT, DTX2P1-UPK3BP1-PMS2P11, ZNF524, FITM2, ZNHIT2, CTNNA1, ZNF384, DNM1P35, FAM86C2P, LMTK1, PYM1, FREY1, PRKAR1B, SIGMAR1, FAM81A, ADISSP,
FAHD2CP, PPM1H, CARM1, PERP, GTPBP6, EPHB2, LOC100507395, CAMKMT, MRPL57, ATP1A1-AS1, AMACR, AEN, LOC113230, PAGR1, ALDH1B1, CARS2, TLNRD1, CDC25A, GPR157, ETHE1, IL17D, LOC143188, CMAS, ERN2, CNOT11,
PANK1, CATSPERZ, PCNA, EIF3J-DT, HLA-A, DUS3L, AGAP11, RBM15B, AXIN2, TST, ANKEF1, ITPKA, MRPS26, LAMA2, KLHL25, SLX4IP, SLC5A6, AGPAT2, FKBP4, HMBS, FLJ13224, KIF16B, FGFRL1, HNRNPF, UBOX5-AS1,
FTH1, FLJ21408, ZDHHC23, CDHR5, C19orf25, PLPP6, MRPL23, SLC2A8, PGGHG, ITPRID2, C1QTNF3-AMACR, RNF170, DNAI4, SGK2, SPRYD3, ACSS1, PPP1R36, TYSND1, YBX3P1, SLC2A1-DT, ENTPD5, MTFMT, FAM47E, VWA8, HSPE1,
C3orf52, CATSPER3, ZBTB7A, H19, NDUFAB1, MAPKAPK5-AS1, RNASEH1-DT, NPTN, SBSPON, LOC730081, SLC67A1-AS, CCDC192, NOTCH1, SFT2D3, MRPS34, PMS2P9, KHNYN, SMIM26, LBR, UBOX5, HOXB3, FCGRT, GPD1, HIF1AN, TYW1B,
CEL, EEPD1, GABPB1-IT1, ESRRA, MRPL46, NLRC5, ZNF703, SNX25, KDM8, MAP2K6, NDUFS7, ITGA9, IFRD2, VSIG10, LOC100287015, GAPDH, HSPE1-MOB4, ENDOG, UQCRQ, AAGAB, GNAT2, DDX11, TASP1, CDK8, MYL5,
TPI1, APRT, LOC100132272, MLYCD, TIMM17B, MRPL4, LZTS3, DNAJB1, COX5A, GSTCD, MIR4745, MIR621, AKIRIN2, FBXL6, ETNK1, SLC18A2, TRIM2, C20orf144, ILF3-DT, NXT1, GAK, NEK3, RPP14, SPNS2, RPL21,
SHLD2, LOC100507424, TOMM40, CYFIP1, MLKL, TMEM129, RDH13, WWP2, ARHGAP26, LINC00235, DGAT2, PLEKHB1, TBX10, SPATA2, CHTF8, IL17RE, MYORG, LSM7, LOC440600, SLC7A8, ZNF205, ZNF710, FOXM1, ABHD1, MACROH2A1,
AEBP2, PPDPF, ROCK2, SENP8, FBXL22, G3BP1, SINHCAF, RAB8A, CD27-AS1, NECAP1, PAN3-AS1, OIP5, EBP, GHITM, SLC35D1, GSTK1, SMPD2, SPATA13, SCAND1, DERA, VPS51, RABEP2, THG1L, ZCCHC3, CANT1,
SLC27A5, CD27, MANSC1, EXOSC7, LOC100049716, MKNK2, MAPKAPK3, TFCP2L1, ODC1, ARID3A, CAMSAP3, MICOS13, TAP1, COG8, TKFC, PARP4, MIPEP, ZNF57, DBI, CDHR2, LNX2, MKKS, PRMT3, REPIN1, DNASE1,
ADAT3, UQCC3, KLHL35, MRPL3, ATRIP, SUCLG2, SCNN1A, FAAH, TECR, ENTPD6, MCRS1, C19orf73, HDAC4, SNORD88C, TRMT112, PLPP2, C10orf95, DLEC1, TMEM80, AFG2B, EFCAB12, PLAGL2, C4orf36, TTC12, GTF2IRD1,
LINC01134, PIK3C2B, UBP1, SPTBN1, KDM7A-DT, OBSCN, EPS8, KAT14, THOC6, GPRC5A, SMIM22, PDZK1, HLA-G, PARPBP, SURF6, FASTKD5, DNAJA3, FAM222A, LOC100508782, NUP37, DAPK2, MIP, ZDHHC9, PRELID2, SNORC,
TELO2, TIPE1, ARHGEF39, NAPEPLD, TTC39A, DCAF1, KANSL1-AS1, MED21, TRAP1, LOC100132731, WDR77, PHLDA2, ALDH8A1, SLC35E4, NPRL3, NHEJ1, ABHD17C, SPIRE2, GLYR1, TUSC2, EFNB1, THOP1, LTBR, WDR24, UQCC4,
GLCE, IL17RB, ZBTB3, OSBPL2, ETS2, TPTE2P5, BBS2, EMC8, DOCK6, EFCAB11, HNRNPAB, DDN, MTIF3, GATD1, HSPBP1, LINC01431, MVB12B, ZNF823, WNK2, MRM1, U2AF2, TMED6, NANP, GALNT6, ZNF443,
YJU2, ZNF263, DOHH, DNPH1, ZDHHC3, SCARNA22, SNORD17, NPRL2, POLR3E, DNAH3, NUDT14, TULP3, PEX16, SLC6A6, MACROD1, ZNF321P, CRNKL1, AAAS, ACSS2, CLOCK, USP3-AS1, LINC03040, MIR1909, MALINC1, NORAD,
MGAT5, CMC1, TRMO, INO80, RRP9, CCNB2, VIPR1, LOC100506499, ADAP1, EPCAM, PUS1, SRSF8, TMEM186, PRDM4, CIAO2B, PAM16, LOC730183, TSPAN5, NUDT15, QDPR, SCLY, FCGBP, PDCD5, DHRS12, DCUN1D3,
CLN6, TIGD4, CEMIP, FAM86EP, IDH3B, NFE2, COMMD6, FGFR4, ABT1, LENG9, DNM1L, ARRB1, HNRNPA0, CAT, PIGO, TPGS1, LOC100507283, PRPF19, PRR15L, NRIP2, PRR22, SLC36A1, DNTTIP1, PDE12, RPP25L,
SWSAP1, ETV4, SUGT1, CIAO3, VAC14-AS1, LOC100505771, SNHG19, ZBTB45, TMEM141, HSPA12A, ARHGAP5-AS1, ZNF414, HES6, ZDHHC6, MAP2K3, SH2D3A, SPOUT1, TAS1R3, THAP4, ACVR1B, BRME1, RAB40C, ANP32AP1, TCOF1, HSPA9,
LRRC75A, AKAP1, PGAP6, HDAC3, BIK, NR2C2AP, NR2F2, FAM120A2P, SLC39A4, SLC2A9, PTRH1, SMAGP, IFITM1, CCNQ, ATG9B, C16orf95, FHIP1B, LOC644656, C11ORF48, SPATA33, VASP, SLC25A26, MVD, SLC2A3, UPF1,
MAP1LC3B2, PMM2, CHMP4B, NEBL, TTC38, DNAJC3-DT, TUBB4B, XRN2, FUT2BP, HAGHL, AFG1L, DDX19A, AP1S1, ANKRD16, CLDN7, SNORD67, LSMEM2, KCNQ1, ESD, IQCN, BOLA2, VAC14, ABHD2, RASL11A, AMER1,
LONP2, ETV2, TMEM102, C12orf60, OXNAD1, TMEM33, LSM4, ZFPM1, IFT74, TAMM41, MARS2, SH2D2A, SLC12A2-DT, PATL1, NSDHL, HLA-H, PPIL6, PLCH2, MIR1229, KDM5A, PCOTH, REXO1, DPYSL2, PTER, AIFM1,
ABHD13, PAQR5, ARHGAP4, RHNO1, MGST3, NOP14, NOS3, BTBD2, CCNE1, CTU2, CLCN2, ATG16L1, NDUFA7, PM20D2, ZNF563, FBL, ZNF341, MAVS, SLC11A1, OAF, ST14, SNORA50C, LINC00933, SLC33A2, TMEM144,
PIP4P1, PHLDA3, MTG2, ARHGAP27, TSC22D1, LNX1, TMEM53, AKR7A3, LRFN4, DCBLD2, SLC35A4, CST3, RHPN2, FDFT1, PRSS54, WASHC1, CRLS1, ZSCAN5B, BCL2L15, ALDH18A1, CLP1, SMARCD2, MPIG6B, VTI1A, SLC37A4,
TRAPPC2L, FAM186B, MAP7, ZNRF3, NUDT18, EIPR1, PTRHD1, ZNF629, CD160, ZSWIM1, HPS6, COQ9, PHB1, CCDC175, C1GALT1C1, CDC42SE2, KEAP1, DENND2D, KARS1, TIGAR, FANCF, LOC100505666, C9orf163, CRYBG2, GPALPP1,
RNPS1, TERF2, LY75-CD302, ZNF620, PHETA1, PPID, SGTA, PODNL1, H3-5, DLEU1, PKM, C15orf61, ACD, LAD1, C10orf95-AS1, STARD10, ACRBP, BCAN, ZNF592, CDKN1C, DAGLA, ADGRG1, HSD17B11, ZNF770, B2M,
GSS, ZNF576, FOXJ2, ACSL5, ANXA9, FAM86DP, PSMA7, MVK, MRPL1, DDC, SLCO4A1, ACVR2B-AS1, ABCC6, RUNX1, MIR1226, TRNT1, ACTR5, MXD3, SH3BGRL2, SDR39U1, PDHA1, ANAPC15, FEN1, IPO8, SEMA4G,
FA2H, MTLN, TJP2, HACD3, SHKBP1, CASK, NPC1L1, LOC100288842, NFS1, QTRT1, CYB561D2, AKR7L, USP3, CYSRT1, MYD88, CCNP, ARHGAP42, CD22, HEBP1

Genes (619):
SNX18, KLHL22, CHD3, ZNF821, ACVR2A, RIT1, SGSM2, ZNF530, RUBCN, FAM228B, IFNAR1, ZNF547, FYTTD1, ACAP2, LINC01547, DNAJC28, ARHGAP10, BLTP1, TSPAN3, APPL1, ARFGAP3, SRPK2, ASB14, BNIP3L, TMEM65,
SSBP2, GLTP, SLC9A7, ASAP1, TRAPPC2B, TMEM64, IDS, PAPOLG, MYH3, IKZF2, WDR91, ZNF264, GNAS, SUPT4H1, FKBP1B, DNAJB5, HESX1, CCDC181, PRKACB, KRABD3, TMCC1-DT, ERO1B, VAT1, ACSBG2, SENP7,
TBCCD1, QKI, HACE1, SCN1B, NBPF8, WDR26, TMEM25, PPP1R9B, HIP1, CACNA1I, C20orf96, LY6E, LRRC70, ZNF595, BBS7, CCR10, GET4, CPLANE1, SNHG32, SCPEP1, GRAMD1A, EXOSC9, SUN1, CCDC149, ZFAND2A,
TTLL7, ZNF286B, BBX, CLIC4, GARIN1A, ZFP30, PLPPR2, TBC1D9, HBP1, SRGAP2B, PLEKHH2, HIPK2, CD47, RIOK3, FTO-IT1, MED12L, IFNGR2, JADE1, UST, CRYGS, C1orf52, ICA1L, VPS45, ADAMTS6, ATP10D,
ARSB, GSEC, NFATC1, PRKAR2B, NBPF3, KLHL5, GIT2, HIVEP2, TMEM237, TMEM170B, SYNGR1, SGCE, TBL1X, SERTAD2, C5orf22, EFNA5, RNF138P1, TSPYL2, SAMTOR, INPP4A, ZNF655, EVA1B, SLC6A16, MCIDAS, C1QL3,
LOC646903, FBXO15, ZNF548, CMTM3, NFIL3, PRRT1, ZFYVE1, MIA3, RABEP1, PHF1, SEC14L1P1, MTMR12, CILP2, MIR922, STAT2, DEMA1, ZKSCAN8P1, GLO1, KCNMB4, NBPF11, RTCA-AS1, SEC14L1, MDFIC, GAB2, ZNF773,
TSPAN4, ZSWIM8, RGL2, RASL11B, PARVB, SEMA6C, CDK14, SCARF2, LCA5, TP53INP2, LOC646762, CCDC88A, BTF3L4, YPEL5, PRMT2, TPST1, DYRK1A, RAD17, NFIC, SIX4, DNAJC6, SLC36A4, TOGARAM1, DNAAF5, HSPA13,
CMYA5, TNFRSF18, PGM1, SZT2, RLF, POGZ, AAK1, TMEM205, CCNYL1, TMEM45A, SOAT1, SLC4A7, ZMYM4, PPP2R5B, TRIM23, ARL16, RGS2, ANKRD40, PTBP2, SCAMP1, PAK2, LPCAT1, NACAD, PDP2, KCTD7,
DRC9, FOXP1, DAP, VAPA, GLCCI1, ZNF304, CERS4, LOC100128288, SYNJ1, LOC100506023, NUP155, RNF185, PEAK1, H4C8, MDM2, PACS1, RNF11, PAOX, TMEM121, SDCBP, MTX3, KLHDC1, CBX6, LOC100506844, PIAS3,
WSB1, LPAR6, ST3GAL3, TLR1, LOC286367, GPR137C, CYB5R1, DAPK1, HP1BP3, KIAA0513, ANKRD50, CEP85L, PHF12, FNBP1, CDC50A, BNIP3, ZNF599, FRMD6, USP46, SWI5, CHFR, SRGAP2, MOB1B, KIAA0319, TMEM263,
ARNT, POMT1, RAB3D, CERS5, PARD6G, GREB1L, OSBPL6, PHTF2, COL5A2, TRIM62, ZNF850, MIR761, ZSWIM8-AS1, PLEKHM2, OLFM2, KCTD1, RAB31, KDM5B, PNMA1, FN3K, UBE2W, ZNF605, UROD, MARCHF6, ASPHD2,
IFT20, GNAO1, ZFAND4, MIR1915HG, TMEM44, MAP7D1, ZNF778, FAM13A-AS1, DPYD, SIPA1, ANKRD12, ZNF529, SPATS2, MIR4775, FOXJ3, SEPTIN6, TRPC1, RARRES1, DPY19L2P3, CNTLN, LINC00997, MFSD8, MEIS2, TTLL1, FECH,
WDR44, GPR176, BATF3, TUT4, MYH10, DYNC2H1, NLGN2, PDZD2, TRIM46, MIB1, CCDC127, GOLGA2, NR3C1, VAMP2, SLC38A2, MNMIP1, NFIB, ZSCAN30, HMGXB4, MN1, CITED2, PHF13, PDE5A, SLC26A10P, LOC100505716,
ZNF419, EFHC1, TYMS, SLFNL1, IFT172, TANC2, SGTB, LOC100130950, MARK4, LMOD1, DONSON, OGFRL1, MRPS21, RIMKLB, ATF3, ZNF362, MIER3, VAMP4, NR3C2, KIDINS220, MT-TM, PLXDC1, MT-ND4L, ZNF827, RELL1,
MTFR1L, KLHDC8B, SS18, ARHGEF25, RAB8B, LY6K, CSRNP2, PXDC1, SYT15, ERBIN, HMGN3, TMEM106A, ARL4D, FEZ1, MT-ATP8, HCN2, ZNF219, ELK3, ZNF274, C1orf21, RUFY3, TRAK2, OTULIN, HYI, PIP5K1A,
TCTN2, PANX2, LIX1L, CAMK1D, CCDC148, MACROD2, ZDHHC17, FAM241A, TBKBP1, NCOA1, AGTRAP, RARB, GATAD2B, ZNF615, SESN2, ABL2, ZNRF2P2, OBI1, SCOC-AS1, ADCY9, ARHGEF26, BCAP29, ABCA12, DSTYK, PPP4R4,
FXR1, RBMS1, FLCN, AK4, PNPLA8, SENP5, SNX24, OBSL1, NOL9, BBS12, RMP64, UBXN7, FAM171A2, CALCOCO1, GNAI1, PLEKHO1, FBXO44, NCK1, STAR, FAM220A, MARCHF8, MLLT11, ZNF137P, MTRR, SH3GLB1,
ANXA2R, TENT4A, PRKD3, RCOR3, AGPAT4, SCUBE3, SMCHD1, ZCCHC17, RRAGC, AGO1, SLC25A17, RASD2, RAB12, DBN1, ATP6V0E2-AS1, POFUT2, KHDC1, SEPTIN7, CSGALNACT2, ELF2, NUDT3, GUSBP4, RPA1, SMARCA1, RFLNB,
LSG1, PHIP, TRNAU1AP, HCFC2, KPNA6, NUCB2, RNF24, RYBP, FAM131A, STMN1, SPACDR, SLC30A7, ASAP3, NDST1, ZFAND3, ITGB2, NLRC4, SCNN1D, KLHL13, ODF2L, PLK4, TAF11, LOC100506679, GSDME, RGS20,
RNF19A, AP2M1, ANKRD13C, SGSM3, HDGFL3, ROCK1, LDLRAD4, TBC1D10A, SCIMP, LOC153684, SUPT6H, INTU, CABYR, BDNF, UTRN, BPGM, EPN2, SCD5, ENAH, ZFYVE16, NBPF1, ZNF436, FAM229B, FRMD6-AS1, DTX3,
DENND5B, COMMD2, LOC646471, MTMR3, AHDC1, TTC7B, ZNF550, ZNF772, PLEKHH3, MON2, H2AZ2, DNAAF9, GGCX, NAGK, UBE2G1, RAB33B, ZNF543, ADAM17, GAMT, NDC80, PRXL2C, STAU2, COL4A3, H2BC4, PPP1CB,
RNF168, TAF2, MIR616, SNIP1, PEA15, ANXA5, DNAJC18, FLACC1, MIR4461, MAPK11, LOC646021, TTC39C, NBEA, CASTOR1, DCTN2, TMCC2, CEP70, C4A, NBPF12, BACH2, LMO4, ARMCX6, EPCIP-AS1, BCL2, RBM38,
LOC100652897, P3H1, DRC2, PGAP1, SMO, LIMD2, C21orf91, SLC8A2, ZYG11B, LARP1B, DDIT3, FOXO3B, PPP4R1, GPBP1, B4GALNT1, GNB1, CALD1, BTG3, CEP19, NRSN2, C21orf91-OT1, KAT2B, DHDDS, PIKFYVE, APLP1,
LRRC8C, PITPNC1, MNS1, TLE1, MMUT, DCTN1, TTBK2, PKN3, ERI3, PLRG1, FAM171B, TFAP2E, RPS6KC1, NECTIN3, ELOA, MUC6, CKB, TAB2, UAP1, ST6GALNAC6, ZNF271P, SUMO3, SCML2, ZCWPW1, BCL6,
SNRNP27, ADHFE1, PSAP, FSCN1, ENOSF1, IKBIP, EIF2AK3, GAB3, DHX8, SKIDA1, MOK, NRBP2, PARD6G-AS1, SCAMP5, MTA3, AFG2A, PEG10, MPPE1, ZBTB4
